Organism: Homo sapiens
Source: TransmiR v3, ChIP-seq

Level 1: binding at a predicted promoter (4):
hsa-mir-12136, hsa-mir-4485, hsa-mir-4793, hsa-mir-7-3

Transcription factor: RORA (RAR related orphan receptor A)
